Mizacorat
Homo sapiens, Probes & Drugs

Targets (4):
- NR3C1 (nuclear receptor subfamily 3 group C member 1): modulator, partial agonist; biochemical pActivity 8.19; cellular pActivity 7.96
- NR3C2 (nuclear receptor subfamily 3 group C member 2): agonist; biochemical pActivity 4.42
- PGR (progesterone receptor): agonist; biochemical pActivity 5.28; cellular pActivity 5.28
- TNF (tumor necrosis factor): biochemical pActivity 6.2
